# Leishmaniasis

Organism: Homo sapiens
Source: Enrichr library Rare Diseases GeneRIF ARCHS4 Predictions
Set type: genes associated with a disease
Resource: https://www.ncbi.nlm.nih.gov/gene/about-generif

Genes (200):
ABTB1, ACSL1, ADA2, ADAM8, ADCY7, ADGRE2, ADGRE5, ADORA2A, AKNA, ALOX5, AMPD3, AOAH, AP5B1, APBB1IP, APOBR, AQP9, ARAP1, ARHGAP25, ARHGAP27, ARHGAP30, ARHGAP45, ARHGAP9, ARRB2, BCL3, C5AR1,
CASP4, CCR1, CCR5, CD274, CD300LB, CD4, CD53, CD68, CDC42SE1, CEACAM3, CEBPB, CFP, CLEC4E, CLEC7A, CORO1A, CSF2RB, CSK, CTSS, CYBA, CYTH1, CYTH4, DHX58, DOCK2, DOCK8, DOK3,
DPEP2, EFHD2, EHBP1L1, EHD1, ELF4, ELL, EMILIN2, EVI2B, FCGR3A, FCGRT, FGD3, FGR, FMNL1, FPR1, FPR2, GBP2, GMIP, GNAI2, GPR132, GPR84, GPSM3, GRN, HCK, HCLS1, HELZ2,
HK3, HLA-A, HLA-B, HLA-C, HLA-E, ICAM3, IFNGR2, IL10RA, IL17RA, IL6R, IRF1, IRF5, IRF9, ISG20, ITGAM, ITGAX, LAPTM5, LCP1, LCP2, LGALS9, LILRA6, LILRB1, LILRB2, LILRB3, LILRB4,
LITAF, LRRC25, LSP1, LYN, MAN2B1, MGAT1, MOB3A, MPEG1, MX2, MYD88, MYO1F, MYO1G, MYO9B, NADK, NBEAL2, NCF1, NCF1B, NCF1C, NCF2, NCF4, NCKAP1L, NFAM1, NFKB1, NFKB2, NINJ1,
NLRC5, NOD2, NPL, OGFR, OSCAR, P2RY13, PIK3AP1, PIK3CD, PIK3R5, PILRA, PLAUR, PLCB2, PLEKHO1, PLEKHO2, PPM1M, PPP1R18, PRKCD, PSTPIP1, PTAFR, PTPN6, RAC2, RASSF5, RELB, RHOG, RIN3,
RNF149, RNF19B, RPS6KA1, SBNO2, SECTM1, SELPLG, SH3BP1, SHKBP1, SIGLEC1, SIGLEC14, SIGLEC5, SIGLEC9, SIPA1, SIRPA, SIRPB1, SLC15A3, SLC43A2, SMAP2, SPI1, SQOR, STAT6, STK40, STX11, STXBP2, TAP1,
TBXAS1, TCIRG1, TGFB1, THEMIS2, TLR2, TLR4, TLR8, TMEM127, TNFAIP2, TNFRSF14, TNFRSF1B, TNIP1, TRAF1, TREM1, TRIM25, TYMP, TYROBP, UNC93B1, VASP, VAV1, VSIR, WAS, WIPF1, ZC3H12A, ZDHHC18
